Organism: Homo sapiens
Source: Rat Genome Database disease ontology annotations
Evidence codes: IAGP association of genotype and phenotype

Genes annotated directly (1):
- VAC14 (VAC14 component of PIKFYVE complex): IAGP from ClinVar; IAGP from OMIM; IAGP from ClinVar PMID:17576681; 2 more

Disease: Striatonigral Degeneration, Childhood-Onset
Identifier: DOID:9000686
Synonyms: Lenk-Ploski syndrome; SNDC; VAC14-related condition
Parent terms: is a striatonigral degeneration
